Organism: Homo sapiens
Source: ChEA3 tissue library, skin
Content: genes co-expressed with the factor in samples of this tissue

Co-expressed genes (300):
KLHL23, CBX2, ZIC5, SALL2, ZIC2, CAMKV, RCOR2, RIMS4, FAM131B, IGF2BP1, PHF21B, KIF5C, MSH2, PDZD4, LIN28B, ENTREP2, PSIP1, NKAIN1, SEPHS1, MEX3A, FAM171A2, NIPSNAP1, PHC1, TMEM178B, LAPTM4B,
ADD2, ENHO, ZNF423, MAGEL2, RP11-554D14.2, PROKR1, SHD, PDE9A, CRABP1, USP44, SYT6, NUDT10, FGFBP3, MSX2P1, MPP2, GALNT17, TAFA4, TUBB2B, HPCAL4, NASP, ZIC3, DPYSL3, ZDHHC22, CENPVL1, RP11-141O19.1,
GAL3ST3, GABRA5, BRSK1, UNC5D, KCNQ2, ZBTB12, TMEM132B, LRRC3B, BRSK2, KIF1A, PROM1, CRIP3, MSANTD3-TMEFF1, SCAMP5, MCRIP2P1, CBS, KDM1A, RHBDL3, CACNG5, CELSR3, ACVR2B, SYT3, ZMYM3, TEAD2, JPH3,
C16orf96, OTX2, GPC4, BEND4, SLC7A3, PODXL, SULT4A1, MYCN, VRTN, EPHA7, OGDHL, NLGN4X, MAPK8IP1, TRIM71, ALPL, NUP210, PALM3, LRRN1, SEPTIN3, SMO, CNMD, KIRREL2, KCNG3, PHC1P1, LRIG1,
SNRPN, PODXL2, TMEFF1, GABRB3, ZDHHC19, GRID2, PPM1E, SALL4, ASB12, CACNG7, TRIM28, LIN28A, TCF3, ARID3B, RAC3, PARP1, ADCYAP1R1, EHMT2, YBX2, FAM163B, LHFPL4, COL26A1, JPH4, SYT1, MYH10,
NLGN3, CRMP1, GFPT2, SCN4A, BNIP3P9, CHST4, NR6A1, ANKRD34B, CENPV, CECR2, LMNB1, RP1-302G2.5, TMEM121B, GLDC, PLPPR3, ADCY5, SLC2A3, KLHDC7A, NMRK2, TERF1, CHST8, SYT4, RAB15, TRIM24, NXPH2,
HDAC2, SPINDOC, CRIPTO, LRFN2, RBPMS2, LPCAT1, HIC2, SNAI3, EMX1, WSCD1, CNTNAP2, EFNA2, CCDC92B, ANOS1, IGF2BP3, SINHCAF, ILF3, CCDC177, ZSCAN10, ZNF48, TUNAR, C19orf84, RNF2P1, TENM3, KCNH2,
ITM2C, L1TD1, UCMA, CLDN6, DBN1, PVALB, SOX2, IGFBP2, ANKRD24, UNC13A, IL17RD, PATZ1, GPR19, BCL9, KDR, PABPC1L2B, AASS, PRSS50, CBX1, TACR3, CALB1, MCM3, KLHL4, GALNT13, PELP1,
CRYGEP, TTBK1, SLC29A1, MSH6, FIGNL2, GHRHR, ZNF678, ARVCF, POLR3G, EPHA8, KLHDC3, BUB1B, GDF1, FGFR4, SMARCC1, VASH2, MCM5, NLN, LLGL1, ADGRL2, PFAS, IGFBPL1, NRXN2, DNMT3B, KLKB1,
NXPH1, PRR36, DGKK, HTR2C, GRIK5, COL2A1, TCEAL5, TET1, MTA1, ZFP42, FGFR1, C13orf42, ADGRL1, HSPE1P22, CTD-2561J22.2, APELA, CHST10, SMPDL3B, SLC16A1, PRSS46P, NONO, AMBP, PRSS44P, VWDE, STRBP,
CRYGD, CHST13, UGP2, IGLON5, GH2, AKAP1, LL0XNC01-16G2.1, KHDRBS1, PDYN, UNG, RP11-364B14.3, N4BP3, ZSCAN1, FXYD6, HIP1, RP5-1155K23.4, FIMP1, FSD1, NAP1L3, ORC1, MCM2, ART5, PLCH1, RPRM, JADE1,
FREM2, MAGED4B, PRKCG, RASL11B, GPC2, TIMELESS, HRH3, SMARCB1, TSPAN12, TCF15, PTPRD, MDK, ATP1A2, SMARCD1, CHAF1A, CDC25A, MGAT3, CARM1, TOX3, ZNF730, CACNA1I, TEK, CD200, PRM1, CTB-50L17.10

Transcription factor: PURG (purine rich element binding protein G)
